Organism: Homo sapiens
Source: DISEASES (Jensen lab), knowledge channel; confidence from 1 to 5

Genes annotated directly: confidence 5, MedlinePlus (4):
- KIF21A (kinesin family member 21A)
- PHOX2A (paired like homeobox 2A)
- TUBB2B (tubulin beta 2B class IIb)
- TUBB3 (tubulin beta 3 class III)

Term: congenital fibrosis of the extraocular muscles
An ocular motility disease that is characterized by the inability to move the eyes in certain directions, droopy eyelids and eyes that are fixed in an abnormal position.
Identifier: DOID:0080143
Synonyms: CFEOM; congenital external ophthalmoplegia; congenital fibrosis of extraocular muscles; congenital fibrosis syndrome; congenital ophthalmoplegia; general fibrosis syndrome
Parent terms: is a physical disorder; is a ocular motility disease; is a ophthalmoplegia; is a Fibrosis
